GO term: protein localization to early endosome
Species: Rattus norvegicus
Database: Gene Ontology annotations
Description: A process in which a protein is transported to, or maintained in, a location within an early endosome.
Identifier: GO:1902946
Synonyms: protein localisation in early endosome; protein localisation to early endosome; protein localization in early endosome
Parent terms: is a protein localization to endosome
Aspect: biological process
Evidence codes: IEA electronic annotation; ISO sequence orthology

Genes annotated directly (4):
- Arl8b (ARF like GTPase 8B): involved in, IEA; ISO
- Nrp1 (neuropilin 1): involved in, IEA; ISO
- Rab5a (RAB5A, member RAS oncogene family): involved in, ISO
- Rab5al1 (Rab5a, member RAS oncogene family-like 1): involved in, ISO
